Organism: Sus scrofa
Source: Gene Ontology annotations
Aspect: biological process
Evidence codes: IBA biological aspect of ancestor; IEA electronic annotation

Genes annotated directly (3):
- HAUS1 (HAUS augmin like complex subunit 1): involved in, IEA; IBA
- HAUS4 (HAUS augmin like complex subunit 4): involved in, IEA; IBA
- HAUS5 (HAUS augmin like complex subunit 5): involved in, IEA; IBA

Genes annotated directly: involved in, IBA (10):
CEP63, MAPRE1, MAPRE2, MAPRE3, PPP2R1A, PPP2R1B, SAC3D1, TUBGCP3, TUBGCP5, TUBGCP6

Genes annotated directly: involved in, IBA; IEA (4):
- CSNK1D (casein kinase 1 delta)
- HAUS7 (HAUS augmin like complex subunit 7)
- HAUS8 (HAUS augmin like complex subunit 8)
- KASH5 (KASH domain containing 5)

Genes annotated directly: involved in, IEA (11):
AURKC, GTF2B, HAUS2, HAUS6, HDAC3, INO80, KIF11, MAP9, NCOR1, NEK2, RCC1

Further genes annotated to more specific terms (43):
ABRAXAS1, ABRAXAS2, ARHGEF10, AURKB, BCCIP, CCDC61, CCDC66, CCDC69, CEP192, CHEK2, CLASP1, DCAF13, GOLGA2, INCENP, KIF23, KIF3B, KIF4A, KIFC1, KPNB1, LZTS2, MAP10, MASTL, MISP, MZT1, NDC80,
NUMA1, PRC1, PRICKLE1, RAB11A, RACGAP1, RANGRF, RHOA, SKA1, SKA2, SKA3, SMC1A, SMC3, SPICE1, STAG1, TPX2, UHRF1, WRAP73, ZNF207

GO term: spindle assembly
The aggregation, arrangement and bonding together of a set of components to form the spindle, the array of microtubules and associated molecules that serves to move duplicated chromosomes apart.
Identifier: GO:0051225
Synonyms: bipolar spindle biosynthesis; bipolar spindle formation; spindle biosynthesis; spindle formation
Parent terms: is a spindle organization; is a membraneless organelle assembly; part of chromosome segregation
Child terms with annotated genes: spindle midzone assembly (9); anastral spindle assembly (1); meiotic spindle assembly (7); mitotic spindle assembly (34)
